# periventricular nodular heterotopia 9

Organism: Caenorhabditis elegans
Source: Alliance of Genome Resources disease annotations
Evidence codes: IEA electronic annotation

A periventricular nodular heterotopia characterized as a malformation of cortical development that has material basis in heterozygous mutation in the MAP1B gene on chromosome 5q13.

Associated genes (2):
- maph-1.1 (Microtubule-associated protein homolog maph-1.1): implicated via orthology, IEA based on MAP1B (Hsa)
- maph-1.2 (Microtubule-associated protein futsch): implicated via orthology, IEA based on MAP1B (Hsa)

Identifier: DOID:0061246
Synonyms: PVNH9
Parent terms: is a periventricular nodular heterotopia; is a autosomal dominant disease
